nucleophagy
Bos taurus, Gene Ontology annotations

A form of autophagy, by which damaged or non-essential parts of the nucleus, or even an entire nucleus is degraded.

Identifier: GO:0044804
Synonyms: autophagy of nucleus
Parent terms: is a macroautophagy
Child terms with annotated genes: piecemeal microautophagy of the nucleus (13)
Aspect: biological process
Evidence codes: IBA biological aspect of ancestor

Genes annotated directly (1):
- ATG3 (autophagy related 3): involved in, IBA

Further genes annotated to more specific terms (13):
- ATG5 (autophagy related 5)
- ULK3 (unc-51 like kinase 3)
- ATG2A (autophagy related 2A)
- RB1CC1 (RB1 inducible coiled-coil 1)
- ATG4A (autophagy related 4A cysteine peptidase)
- ATG4B (autophagy related 4B cysteine peptidase)
- ATG9B (autophagy related 9B)
- ATG13 (autophagy related 13)
- ATG9A (autophagy related 9A)
- ATG12 (autophagy related 12)
- ATG7 (autophagy related 7)
- ATG4D (autophagy related 4D cysteine peptidase)
- SNX30 (sorting nexin family member 30)
